Organism: Mus musculus
Source: Enrichr library Allen Brain Atlas
Set type: genes expressed above or below the brain average in a brain structure
Resource: http://www.brain-map.org/

Up-regulated or higher (301):
Egflam, Tll1, S100a10, Hmx1, Tut4, Il6ra, Nudcd2, Hydin, Bpifc, Pbx1, Prrg4, Lrat, Cd19, Myl12b, Ciao2a, Or6k2, Pcnx3, Tmem237, Anks6, Bpifb4, Ppp1r27, Tmem54, Bet1l, Pxk, Kcne3,
Ugt2b5, Dsc2, ZNF189, Pcolce, Il5, Slc40a1, Kcng3, Pou4f1, Lrba, Diaph3, Pask, Foxa3, Mrgpre, Zdhhc4, Agmo, Ugt2a3, Elof1, Phex, Higd1c, UTP14C, Adamtsl1, Ocm, Aif1, Suox, CCDC169-SOHLH2,
Fcgbp, Nkain3, Tas2r138, Smtn, Slc7a6os, Gjd4, Riiad1, Frem2, Prss35, Prelid2, C16ORF62, Pla2r1, Elavl1, Pkhd1l1, Calr3, Aoc3, Or4b1, Ntn3, Sema3b, Tdp1, LOC730159, Cd46, Gpx7, Irgm1, Mybpc2,
Tmem17, Cdk15, Irak1bp1, Psmb10, Mad2l1, C2ORF76, Pcdhb1, Birc3, Acmsd, Brdt, Pola1, Cndp1, Hdac10, Tex13b, Ifng, Or2v2, Or51e1, Dus4l, Atp2c2, Il17d, Kcnh8, Fbxl7, Flt3l, Rbm4b, Il4i1,
Dusp2, Cyb5d2, Sec16b, Egfl6, Pygl, Slc9a5, Nr1h4, OR51T1, Sema4f, Hnrnpa2b1, Tmem167, Ddb2, Dcaf6, Zbtb6, Arhgap42, Pcdhga2, Crisp2, Gpr142, Ccl4, Slc26a3, Gbx2, Map7d3, Trp53, Lox, F2rl2,
Npc1l1, Pot1a, Fmn1, Gphb5, Spn, Wbp2nl, Cmtm8, Pou2f3, Il12rb1, Irf7, Klhl25, Ccdc34, Prkca, Stk36, Taf1d, Eci1, Or6f1, Cyp1a1, Kcnj16, CSHL1, Or1d2, Prkd2, Ucp3, ZNF208, Adam29,
Igf1, Gsdmd, Prpf4b, Cryba4, Hunk, Or2c1, Thbd, Or52l1, Ephb4, Sycn, Awat1, Mgat4b, Mknk2, Edn1, Rpp40, Rwdd4a, ZNF595, Tbpl2, Ambn, Cd55, Fbxo17, Slc25a47, C1ORF74, Dpyd, Gpat2,
Frs3, Tph2, Edaradd, Lamb2, Med9, Wdr27, Mcm6, Nt5c1b, Lyg2, Dtl, Slc25a31, Or2t6, Ccdc97, Nrg4, Mcm4, Agr2, Hilpda, Rfc3, Kiss1r, Wdr72, Rab44, SLFN12L, Slamf9, Lyzl6, Gpr139,
Prpf3, H3c8, Ttbk1, Rasgrp3, Adam19, C9ORF9, Npepl1, Lamp3, Zfp341, Mtrf1l, Ano2, Nde1, Vwa5b1, Nalcn, Nadsyn1, Col5a2, Pdp2, Cog8, Shq1, Zdhhc21, Npb, Nlrp9b, Mapkap1, Nfkbil1, Hsf2,
Ube2d2a, Cdc50b, Btn1a1, Spast, Adgrf4, Pdcd1lg2, Prodh2, Krt28, Cav1, Trpv1, Ndp, Bend3, Tmc1, Zdhhc12, Gldn, Slamf1, Dap3, Pou4f3, Chrnb3, Pcdhb6, Pik3ap1, Slc18a1, C6ORF120, Krt34, C10ORF62,
Fezf1, Msh2, Aff1, Mmp3, Kctd5, Fxyd3, Rnf222, Slc24a4, Hopx, Lypd4, Zkscan14, Setbp1, Oasl2, Crbn, KIAA1324L, Apobec4, Slc22a12, Gpr153, Grxcr2, Apoa1, Sirpb1a, Rnf7, Dnase1, Xpnpep2, Inhbc,
Ldhc, Saxo1, Rbmx2, Kcnmb2, Egf, Cd3e, Ly6g5b, Adamts6, C20ORF195, Gramd2b, Mrgprg, Iqck, Cd22, Tstd2, Bnipl, Nr2c1, Rps13, Cfi, Pkd1l1, Pla2g4a, Cideb, Muc20, Casp8ap2, Cd300lf, Cd3d,
C16ORF78

Down-regulated or lower (300):
Acsl5, Acsl6, Acta1, Actc1, Akap10, Ap2s1, Ap4e1, Apoe, App, Arf1, Arhgap44, Arl8a, Arrb2, Atat1, Atp1a1, Atp1b2, Atp2b3, Atp6ap1, Atp6v1b2, Atp6v1c1, Aurka, Bbc3, Bbs7, Bcat1, Bcl6,
Bex1, Bmp4, Bptf, Brwd1, Bsg, Btf3l4, C12ORF55, C21ORF59, Cadm4, Capns1, Capza1, Cavin3, Cbfa2t2, Cbr1, Cbx1, Ccdc6, Ccnb3, Ccnt2, Cct2, Cd200r1l, Cdc27, Cdc42bpa, Cdk10, Cert1, Chd1l,
Chd4, Chga, Chgb, Cldn5, Cmas, Cnr2, Col13a1, Cox7a2, Cst3, Ctsf, Des, Dip2a, Dis3l2, Dlst, Dlx3, Dmap1, Dnaaf11, Dner, Dnmt1, Dtnb, Dtnbp1, Dusp26, Eed, Eef1a1, Efcab6,
Eif2ak2, Eif2b1, Eif3g, Eif3i, Eif4a1, Elovl4, Ero1a, Extl2, F8, Fbxo21, Fkbp15, Flvcr2, Fyb1, Gabrg2, Gdap1l1, Gdi1, Get3, Git2, Gnas, Gnb2, Gpr162, Grin1, Gxylt1, Hdac2, HMP19,
Hr, Hsh2d, Hsp90ab1, Hsp90b1, Hspa5, Hspa8, Hspb7, Ifnar1, Igfbp7, Ilf3, Ints1, Itfg1, Itsn1, Kansl1, Kat8, Kif22, Klhdc3, Klhl17, Leprotl1, Lhx9, Lrrc24, Madd, Map3k12, Mapk8ip2, Mcrip2,
Mdga1, Mdh1, Med12l, Mlph, Mlx, Mon1b, Mri1, Mrpl45, mt-Nd3, Psap, Mtmr4, Mus81, N4bp3, Nap1l5, Napb, Nars1, Ncam2, Ncdn, Ndfip1, Ndor1, Ndufs1, Neu3, Nfkb1, Nfkbiz, Notch4,
Npc2, Nr1d2, Nr2f2, Ntan1, Nubp1, Nudt21, Olig2, Optc, Ormdl3, P3h4, Paf1, Pafah1b1, Pcid2, Pcsk7, Pde6c, Pde6d, Pdha1, Pdss1, Pes1, Pkig, Pld2, Plk1, Pmvk, Pou3f2, Ppa2,
Ppp2r5b, Ppp6r3, Ppt2, Prepl, Prpf6, Prpf8, Prr11, Prrc2a, Psmb11, Psmd4, R3hdm2, Rab11b, Rab11fip3, Rab3a, Ranbp9, Rangap1, Rap1gds1, Rars1, Rbm15b, Rcn2, Reep5, Rela, Rgl1, Rgl2, Rhpn2,
Ribc2, Rpf2, Rpl10, Rpl26, Rpl6, Rplp0, Rpn1, Rpsa, Rtn4, Samsn1, Sbf1, Scaf11, Scg5, Scnm1, Sdad1, Sdha, Serinc5, SERPINB4, Serpinb8, Set, Sf3a1, Sik3, Slain1, Slc23a2, Slc24a3,
Slc25a17, Slc25a27, Slc27a1, Slc29a3, Slc35d3, Slc39a4, Slc39a7, Slc7a4, Smap2, Smu1, Snapc3, Snapc4, Snu13, Snx3, Sorl1, Sos1, Spag7, Sqstm1, Srpk1, Stk25, Sympk, Syngr2, Syngr3, Synj1, Syt6,
Tbce, Tead2, Tff1, Tfrc, Thy1, Tm2d3, Tmbim1, Tmcc1, Tmed10, Tmem127, Tmem138, Tmem234, Tmem59l, Tmx2, Tnfaip6, Tob1, Traf2, Trappc2, Trappc5, Tsg101, Ttll1, Tubb2a, Tubb2b, Txndc9, Ube2j1,
Ubl4b, Ubqln1, Ubtf, Ucn, Ugp2, Unkl, Urgcp, Usf1, Vgf, Vldlr, Vps37b, Whamm, Rad51, Zcchc8, Zdhhc24, Zfp12, Zfp239, Zfp74, Zfyve27, Zmynd19, Zmynd8, ZNF606, ZNF705A, ZNF91, Zscan22

Gene list: Parapyramidal nucleus
